CASZ1 (castor zinc finger 1)
Homo sapiens, TransmiR v3, ChIP-seq

Level 1: binding at a predicted promoter (25):
hsa-mir-12136 hsa-mir-1296 hsa-mir-3159 hsa-mir-3174 hsa-mir-3179-4 hsa-mir-3190 hsa-mir-3605 hsa-mir-3688-2 hsa-mir-4289 hsa-mir-4451 hsa-mir-4508 hsa-mir-4529 hsa-mir-4648 hsa-mir-486-1 hsa-mir-492 hsa-mir-5192 hsa-mir-548ag-2 hsa-mir-548e hsa-mir-5571 hsa-mir-582 hsa-mir-6132 hsa-mir-624 hsa-mir-6516 hsa-mir-6863 hsa-mir-7-3

Level 2: binding at a promoter supported by high-throughput data (17):
hsa-let-7i, hsa-mir-1-2, hsa-mir-1248, hsa-mir-133a-1, hsa-mir-199a-2, hsa-mir-214, hsa-mir-2277, hsa-mir-3146, hsa-mir-3175, hsa-mir-361, hsa-mir-4438, hsa-mir-4485, hsa-mir-5009, hsa-mir-5094, hsa-mir-548a-3, hsa-mir-6766, hsa-mir-6878
